multiple epiphyseal dysplasia 2
Rattus norvegicus, Alliance of Genome Resources disease annotations

A multiple epiphyseal dysplasia due to collagen 9 anomaly that has material basis in heterozygous mutation in the COL9A2 gene on chromosome 1p34.

Identifier: DOID:0070298
Synonyms: EDM2
Parent terms: is a autosomal dominant disease; is a multiple epiphyseal dysplasia due to collagen 9 anomaly
Evidence codes: IEA electronic annotation

Associated genes (1):
- Col9a2 (collagen type IX alpha 2 chain): implicated via orthology, IEA based on COL9A2 (Hsa)
